GO term: prolactin signaling pathway
Species: Rattus norvegicus
Database: Gene Ontology annotations
Description: The series of molecular signals initiated by the binding of the peptide hormone prolactin to its receptor on the surface of a target cell, and ending with the regulation of a downstream cellular process, e.g. transcription.
Identifier: GO:0038161
Synonyms: PRL signaling pathway; prolactin-mediated signaling pathway
Parent terms: is a hormone-mediated signaling pathway; is a cytokine-mediated signaling pathway
Aspect: biological process
Evidence codes: IEA electronic annotation; ISO sequence orthology

Genes annotated directly (4):
- Il23r (interleukin 23 receptor): involved in, IEA
- Prl (prolactin): involved in, ISO
- Prlr (prolactin receptor): involved in, IEA
- Rela (RELA proto-oncogene, NF-kB subunit): involved in, ISO
